Set: Hydrolethalus ORPHA:2189
Species: Homo sapiens
Database: Enrichr library Orphanet Augmented 2021
Set type: genes associated with a disease
Resource: http://www.orphadata.org/

Genes (102):
- ANLN (anillin, actin binding protein)
- ARHGAP11A (Rho GTPase activating protein 11A)
- AURKA (aurora kinase A)
- AURKB (aurora kinase B)
- BIRC5 (baculoviral IAP repeat containing 5)
- BUB1 (BUB1 mitotic checkpoint serine/threonine kinase)
- BUB1B (BUB1 mitotic checkpoint serine/threonine kinase B)
- CCNA2 (cyclin A2)
- CCNB1 (cyclin B1)
- CCNB2 (cyclin B2)
- CCNF (cyclin F)
- CCT2 (chaperonin containing TCP1 subunit 2)
- CCT3 (chaperonin containing TCP1 subunit 3)
- CCT6A (chaperonin containing TCP1 subunit 6A)
- CDC20 (cell division cycle 20)
- CDC25A (cell division cycle 25A)
- CDC25C (cell division cycle 25C)
- CDC45 (cell division cycle 45)
- CDC6 (cell division cycle 6)
- CDCA2 (cell division cycle associated 2)
- CDCA3 (cell division cycle associated 3)
- CDCA5 (cell division cycle associated 5)
- CDCA8 (cell division cycle associated 8)
- CDK1 (cyclin dependent kinase 1)
- CDKN3 (cyclin dependent kinase inhibitor 3)
- CENPA (centromere protein A)
- CENPO (centromere protein O)
- CEP55 (centrosomal protein 55)
- CHEK1 (checkpoint kinase 1)
- CIP2A (cellular inhibitor of PP2A)
- CKAP2L (cytoskeleton associated protein 2L)
- CSE1L (chromosome segregation 1 like)
- CTPS1 (CTP synthase 1)
- DEPDC1 (DEP domain containing 1)
- DIAPH3 (diaphanous related formin 3)
- DLGAP5 (DLG associated protein 5)
- DSCC1 (DNA replication and sister chromatid cohesion 1)
- DTL (denticleless E3 ubiquitin protein ligase adapter)
- E2F7 (E2F transcription factor 7)
- EBNA1BP2 (EBNA1 binding protein 2)
- ECT2 (epithelial cell transforming 2)
- ERCC6L (ERCC excision repair 6 like DNA helicase)
- EXO1 (exonuclease 1)
- FEN1 (flap structure-specific endonuclease 1)
- FOXM1 (forkhead box M1)
- GARS1 (glycyl-tRNA synthetase 1)
- HASPIN (histone H3 associated protein kinase)
- HJURP (Holliday junction recognition protein)
- HMMR (hyaluronan mediated motility receptor)
- HROB (homologous recombination factor with OB-fold)
- HYLS1 (HYLS1 centriolar and ciliogenesis associated)
- IARS1 (isoleucyl-tRNA synthetase 1)
- IQGAP3 (IQ motif containing GTPase activating protein 3)
- KIF11 (kinesin family member 11)
- KIF20A (kinesin family member 20A)
- KIF23 (kinesin family member 23)
- KIF2C (kinesin family member 2C)
- KIF4A (kinesin family member 4A)
- KIF7 (kinesin family member 7)
- KIFC1 (kinesin family member C1)
- KNSTRN (kinetochore localized astrin (SPAG5) binding protein)
- KPNA2 (karyopherin subunit alpha 2)
- LMNB2 (lamin B2)
- MCM4 (minichromosome maintenance complex component 4)
- MELK (maternal embryonic leucine zipper kinase)
- MND1 (meiotic nuclear divisions 1)
- MTHFD1L (methylenetetrahydrofolate dehydrogenase (NADP+ dependent) 1 like)
- NCAPG (non-SMC condensin I complex subunit G)
- NCAPG2 (non-SMC condensin II complex subunit G2)
- NME1 (NME/NM23 nucleoside diphosphate kinase 1)
- NUF2 (NUF2 component of NDC80 kinetochore complex)
- PAICS (phosphoribosylaminoimidazole carboxylase and phosphoribosylaminoimidazolesuccinocarboxamide synthase)
- PBK (PDZ binding kinase)
- PIMREG (PICALM interacting mitotic regulator)
- PLK1 (polo like kinase 1)
- POC1A (POC1 centriolar protein A)
- POGLUT2 (protein O-glucosyltransferase 2)
- PRC1 (protein regulator of cytokinesis 1)
- PYCR1 (pyrroline-5-carboxylate reductase 1)
- RACGAP1 (Rac GTPase activating protein 1)
- RAD54B (RAD54 homolog B)
- RAD54L (RAD54 like)
- RAN (RAN, member RAS oncogene family)
- SACK1D (scaffolding CK1 anchoring protein D)
- SAE1 (SUMO1 activating enzyme subunit 1)
- SKA3 (spindle and kinetochore associated complex subunit 3)
- SPDL1 (spindle apparatus coiled-coil protein 1)
- TEDC2 (tubulin epsilon and delta complex 2)
- TICRR (TOPBP1 interacting checkpoint and replication regulator)
- TPX2 (TPX2 microtubule nucleation factor)
- TRAIP (TRAF interacting protein)
- TRIP13 (thyroid hormone receptor interactor 13)
- TROAP (trophinin associated protein)
- TSR1 (TSR1 ribosome maturation factor)
- TTK (TTK protein kinase)
- TUBB (tubulin beta class I)
- TUBG1 (tubulin gamma 1)
- TYMS (thymidylate synthetase)
- UBE2T (ubiquitin conjugating enzyme E2 T)
- UCK2 (uridine-cytidine kinase 2)
- WDHD1 (WD repeat and HMG-box DNA binding protein 1)
- ZWINT (ZW10 interacting kinetochore protein)
